Transcription factor: Nrf1 (nuclear respiratory factor 1) (part 2 of 3)
Species: Mus musculus
Database: TFLink, small- and large-scale evidence

Targets, continued:
Gm10643 Gm10645 Gm10663 Gm10699 Gm10717 Gm10718 Gm10719 Gm10720 Gm10721 Gm10722 Gm10778 Gm10801 Gm10941 Gm10961 Gm11149 Gm11168 Gm11175 Gm1123 Gm11992 Gm12258 Gm13889 Gm14325 Gm14401 Gm14412 Gm14443
Gm15217 Gm15446 Gm16181 Gm17324 Gm19345 Gm19426 Gm20390 Gm20422 Gm20431 Gm20441 Gm20458 Gm20503 Gm20517 Gm20518 Gm20521 Gm20532 Gm20661 Gm20683 Gm20695 Gm21738 Gm21961 Gm21974 Gm21981 Gm21985 Gm21992
Gm266 Gm26920 Gm26938 Gm27029 Gm28036 Gm28041 Gm28042 Gm28043 Gm28047 Gm28051 Gm28539 Gm28557 Gm28778 Gm29394 Gm29427 Gm29609 Gm2a Gm3336 Gm3411 Gm3558 Gm3625 Gm37240 Gm37388 Gm37988 Gm4131
Gm42688 Gm42878 Gm42957 Gm43552 Gm43720 Gm44503 Gm5113 Gm5134 Gm5141 Gm5148 Gm525 Gm527 Gm5444 Gm5447 Gm5464 Gm5475 Gm5617 Gm6658 Gm6871 Gm7008 Gm773 Gm8113 Gm826 Gm9 Gm973
Gm9776 Gm9903 Gm9922 Gm9945 Gm9955 Gm9958 Gm9978 Gm9996 Gmcl1 Gmds Gmeb1 Gmeb2 Gmfb Gmnn Gmppa Gmppb Gmpr Gmps Gna11 Gna12 Gna13 Gna15 Gnai1 Gnai2 Gnao1
Gnaq Gnas Gnaz Gnb1 Gnb1l Gnb2 Gne Gng10 Gng12 Gng13 Gng2 Gng3 Gng4 Gng5 Gng7 Gngt2 Gnl1 Gnl2 Gnl3 Gnl3l Gnmt Gnpat Gnpda1 Gnpda2 Gnpnat1
Gnptab Gnptg Gns Golga1 Golga2 Golga3 Golga4 Golga5 Golga7 Golgb1 Golim4 Golph3 Golph3l Golt1b Gon4l Gon7 Gopc Gorab Gorasp1 Gorasp2 Gosr1 Gosr2 Got1 Got2 Gpaa1
Gpalpp1 Gpam Gpank1 Gpat2 Gpat3 Gpat4 Gpatch1 Gpatch11 Gpatch2 Gpatch2l Gpatch3 Gpatch4 Gpatch8 Gpbp1 Gpbp1l1 Gpc2 Gpc3 Gpc5 Gpcpd1 Gpd1l Gpd2 Gphn Gpi1 Gpkow Gpn2
Gpn3 Gpr101 Gpr107 Gpr108 Gpr12 Gpr132 Gpr135 Gpr137 Gpr137b Gpr137c Gpr139 Gpr146 Gpr153 Gpr155 Gpr156 Gpr157 Gpr176 Gpr180 Gpr19 Gpr21 Gpr3 Gpr37 Gpr45 Gpr6 Gpr68
Gpr75 Gpr83 Gpr85 Gpr88 Gprasp1 Gprasp2 Gprc5a Gprc5c Gprin1 Gprin3 Gps2 Gpsm1 Gpsm2 Gpsm3 Gpt2 Gpx1 Gpx4 Gramd1a Gramd1b Gramd1c Gramd2a Gramd2b Gramd4 Grap Grb10
Grb2 Grb7 Grcc10 Greb1 Grhl1 Grhl3 Gria2 Gria3 Gria4 Grid2ip Grik2 Grik3 Grin1 Grin2a Grin2b Grin3a Grin3b Grina Gripap1 Grk4 Grk5 Grk6 Grm1 Grm3 Grm6
Grm8 Grn Grp Grpel2 Grsf1 Grtp1 Grwd1 Gsap Gsc Gsc2 Gsdmd Gsdme Gse1 Gsk3a Gsk3b Gskip Gsn Gspt1 Gspt2 Gss Gsta4 Gstcd Gstk1 Gstm1 Gstm4
Gstm5 Gstm7 Gsto1 Gsto2 Gstp1 Gstp2 Gstt1 Gstt3 Gstz1 Gsx1 Gtf2a1 Gtf2a1l Gtf2a2 Gtf2b Gtf2e1 Gtf2e2 Gtf2f1 Gtf2f2 Gtf2h1 Gtf2h2 Gtf2h3 Gtf2h4 Gtf2h5 Gtf2i Gtf2ird1
Gtf2ird2 Gtf3a Gtf3c1 Gtf3c2 Gtf3c3 Gtf3c4 Gtf3c5 Gtf3c6 Gtpbp1 Gtpbp10 Gtpbp2 Gtpbp3 Gtpbp4 Gtpbp6 Gtpbp8 Gtse1 Gtsf1 Gucd1 Gucy1a2 Guf1 Guk1 Gulp1 Gusb Gxylt1 Gxylt2
Gyg1 Gypa Gypc Gys1 Gzf1 H13 H1f0 H1f1 H1f10 H1f2 H1f3 H1f4 H2-Aa H2-Ab1 H2-DMb2 H2-Eb1 H2-Eb2 H2-K1 H2-M5 H2-Q10 H2-Q2 H2-Q4 H2-Q7 H2ac1 H2ac11
H2ac12 H2ac13 H2ac15 H2ac18 H2ac20 H2ac22 H2ac23 H2ac4 H2ac6 H2ac7 H2ac8 H2aj H2ax H2az1 H2az2 H2bc1 H2bc12 H2bc14 H2bc18 H2bc22 H2bc27 H2bc3 H2bc4 H2bc7 H2bc9
H3-3a H3c1 H3c2 H4c1 H60b H6pd Haao Habp4 Hacd1 Hacd2 Hacd3 Hace1 Hacl2 Hadh Hadha Hagh Haghl Hap1 Hapln1 Hapln2 Hapln4 Harbi1 Hars1 Hars2 Has3
Haspin Hat1 Haus1 Haus2 Haus3 Haus4 Haus5 Haus6 Haus7 Haus8 Hax1 Hbegf Hbp1 Hbq1a Hbq1b Hbs1l Hcar1 Hccs Hcfc1 Hcfc1r1 Hcfc2 Hck Hcls1 Hcn3 Hcn4
Hcrtr1 Hcrtr2 Hdac1 Hdac10 Hdac11 Hdac4 Hdac5 Hdac6 Hdac7 Hddc2 Hddc3 Hdgf Hdgfl1 Hdgfl2 Hdgfl3 Hdhd2 Hdhd3 Hdhd5 Hdlbp Heatr3 Heatr5a Heatr5b Hebp2 Heca Hectd1
Hectd2 Hectd3 Hectd4 Hecw2 Heg1 Helb Hells Helq Helz Hemk1 Hemk2 Henmt1 Hepacam2 Herc1 Herc2 Herc3 Herc4 Herpud1 Herpud2 Hes1 Hes2 Hes6 Hexb Hexd Hexim1
Hexim2 Hey2 Hfm1 Hgh1 Hgs Hgsnat Hhex Hhipl1 Hhipl2 Hibadh Hibch Hic2 Hid1 Hif1a Hif1an Hif3a Higd1a Higd2a Hikeshi Hilpda Hinfp Hint1 Hint2 Hint3 Hip1
Hipk1 Hipk2 Hipk3 Hira Hirip3 Hist1h2ap Hivep2 Hivep3 Hjurp Hk1 Hk2 Hlcs Hlf Hltf Hlx Hmces Hmcn2 Hmg20a Hmg20b Hmga1 Hmga2 Hmgb1 Hmgb2 Hmgb3 Hmgcl
Hmgcll1 Hmgcr Hmgcs1 Hmgn1 Hmgn2 Hmgn3 Hmgn5 Hmgxb3 Hmgxb4 Hmmr Hmox1 Hmox2 Hmx1 Hmx2 Hmx3 Hnf1b Hnrnpa0 Hnrnpa1 Hnrnpa2b1 Hnrnpa3 Hnrnpab Hnrnpc Hnrnpd Hnrnpdl Hnrnpf
Hnrnph1 Hnrnph2 Hnrnph3 Hnrnpk Hnrnpl Hnrnpll Hnrnpm Hnrnpr Hnrnpu Hnrnpul1 Hnrnpul2 Hoga1 Homer1 Homer2 Homer3 Homez Hook1 Hook2 Hook3 Hopx Hormad1 Hormad2 Hoxa1 Hoxa10 Hoxa2
Hoxa4 Hoxa7 Hoxa9 Hoxb13 Hoxb3 Hoxb4 Hoxc10 Hoxc13 Hoxc5 Hoxc6 Hoxc8 Hoxd10 Hoxd13 Hoxd3 Hoxd4 Hp1bp3 Hpf1 Hpgd Hpn Hprt1 Hps1 Hps3 Hps4 Hps5 Hps6
Hpse Hras Hrh1 Hrh3 Hrk Hrob Hs1bp3 Hs2st1 Hs3st2 Hs3st3b1 Hs3st4 Hs3st5 Hs3st6 Hs6st1 Hs6st3 Hsbp1 Hscb Hsd11b2 Hsd17b10 Hsd17b11 Hsd17b12 Hsd17b14 Hsd17b4 Hsd17b7 Hsd17b8
Hsdl1 Hsdl2 Hsf1 Hsf2 Hsf2bp Hsf4 Hsp90aa1 Hsp90ab1 Hsp90b1 Hspa12a Hspa12b Hspa13 Hspa14 Hspa1a Hspa1b Hspa1l Hspa2 Hspa4 Hspa4l Hspa5 Hspa8 Hspa9 Hspb6 Hspbap1 Hspbp1
Hspd1 Hspe1 Hspg2 Hsph1 Htatip2 Htatsf1 Htr3a Htr4 Htr5a Htra1 Htra2 Hunk Hus1 Hus1b Huwe1 Hyal1 Hyal2 Hyal3 Hycc1 Hycc2 Hydin Hyi Hykk Hyls1 Hyou1
Hypk Iah1 Iars1 Iars2 Iba57 Ibtk Ica1 Ica1l Icam5 Ice1 Ice2 Icmt Id1 Id2 Id3 Id4 Ide Idh2 Idh3a Idh3b Idh3g Idi1 Idnk Ido1 Ido2
Ids Idua Ier3ip1 Ier5 Iffo1 Iffo2 Ifi213 Ifi35 Ifitm1 Ifnar1 Ifnar2 Ifngr1 Ifrd1 Ifrd2 Ift122 Ift140 Ift172 Ift22 Ift25 Ift27 Ift38 Ift46 Ift54 Ift56 Ift57
Ift74 Ift80 Ift81 Ift88 Igdcc3 Igf1r Igf2 Igf2bp2 Igf2bp3 Igf2r Igfbp2 Igfbp3 Igfbp4 Igfbp6 Igfbp7 Igfbpl1 Ighmbp2 Igkv11-125 Iglon5 Igsf1 Igsf10 Igsf11 Igsf21 Igsf3 Igsf8
Igsf9 Igsf9b Ihh Ik Ikbip Ikbkb Ikbkg Ikzf2 Ikzf3 Ikzf4 Ikzf5 Il11ra1 Il13ra1 Il17rd Il17re Il1rap Il1rapl2 Il1rl2 Il1rn Il22ra1 Il27ra Il2rb Il3ra Il4i1 Il4ra
Il7 Il9r Ilf2 Ilf3 Ilk Ilkap Ilrun Immp1l Immp2l Immt Imp4 Impa1 Impa2 Impact Impdh1 Impdh2 Ina Inafm2 Inava Inca1 Incenp Ing1 Ing2 Ing3 Ing4
Ing5 Inhca Ino80 Ino80b Ino80c Ino80d Ino80e Inpp1 Inpp4a Inpp4b Inpp5a Inpp5b Inpp5f Inpp5k Insc Insig1 Insig2 Insl3 Insm1 Insm2 Insr Insyn1 Insyn2a Ints1 Ints10
Ints11 Ints12 Ints13 Ints14 Ints2 Ints3 Ints4 Ints5 Ints6 Ints6l Ints7 Ints8 Invs Ip6k1 Ip6k2 Ipmk Ipo11 Ipo13 Ipo4 Ipo5 Ipo7 Ipo8 Ipo9 Ipp Ippk
Iqank1 Iqcb1 Iqcc Iqce Iqcg Iqch Iqck Iqgap1 Iqgap3 Iqsec1 Iqsec2 Iqsec3 Iqub Irag2 Irak1 Irak2 Irak3 Irak4 Ireb2 Irf1 Irf2bp1 Irf2bp2 Irf2bpl Irf3 Irf5
Irf8 Irf9 Irgm2 Irgq Irs1 Irs2 Irx1 Irx2 Irx3 Irx6 Isca1 Isca2 Iscu Isg20l2 Isl1 Isl2 Islr2 Ism1 Ism2 Isoc1 Isoc2a Isoc2b Ist1 Isy1 Isyna1
Itch Itfg1 Itga1 Itga2 Itga2b Itga3 Itga4 Itga6 Itgal Itgb1 Itgb1bp1 Itgb3 Itgb3bp Itgb4 Itgb5 Itgb6 Itgb7 Itgb8 Itih5 Itm2a Itm2b Itm2c Itpa Itpk1 Itpkc
Itpr1 Itpr2 Itpr3 Itprid2 Itprip Itsn1 Itsn2 Ivd Ivns1abp Iws1 Izumo1 Izumo2 Izumo4 Jade1 Jade2 Jade3 Jag1 Jag2 Jagn1 Jak1 Jak2 Jak3 Jakmip1 Jakmip3 Jam3
Jarid2 Jazf1 Jcad Jdp2 Jmjd1c Jmjd4 Jmjd6 Jmjd7 Jmjd8 Jmy Josd1 Josd2 Jph1 Jph3 Jph4 Jpt1 Jpt2 Jtb Jun Jup Kalrn Kank1 Kank3 Kansl1 Kansl2
Kansl3 Kantr Kars1 Kat14 Kat2a Kat2b Kat5 Kat6a Kat6b Kat7 Kat8 Katna1 Katnal1 Katnal2 Katnb1 Katnbl1 Katnip Kazald1 Kazn Kbtbd11 Kbtbd12 Kbtbd13 Kbtbd2 Kbtbd3 Kbtbd4
Kbtbd6 Kbtbd7 Kbtbd8 Kcmf1 Kcna3 Kcna6 Kcna7 Kcnab2 Kcnab3 Kcnb1 Kcnb2 Kcnc1 Kcnc4 Kcnd2 Kcnd3 Kcng1 Kcng3 Kcnh1 Kcnh2 Kcnh3 Kcnh4 Kcnh5 Kcnh6 Kcnh7 Kcnip2
Kcnip3 Kcnj11 Kcnj12 Kcnj2 Kcnj3 Kcnj6 Kcnj8 Kcnk1 Kcnk12 Kcnk3 Kcnk5 Kcnk6 Kcnk9 Kcnma1 Kcnn1 Kcnn2 Kcnn3 Kcnq5 Kcns3 Kcnt1 Kcnu1 Kcnv1 Kctd1 Kctd10 Kctd11
Kctd12 Kctd13 Kctd15 Kctd17 Kctd18 Kctd2 Kctd20 Kctd21 Kctd3 Kctd4 Kctd5 Kctd6 Kctd7 Kctd8 Kctd9 Kdelr1 Kdelr2 Kdelr3 Kdf1 Kdg4 Kdm1a Kdm1b Kdm2b Kdm3a Kdm4a
Kdm4b Kdm4c Kdm4d Kdm5a Kdm5b Kdm5c Kdm5d Kdm6a Kdm7a Kdm8 Kdsr Kel Khdc4 Khdrbs1 Khdrbs2 Khdrbs3 Khk Khsrp Kiaa0100 Kiaa0895 Kiaa1522 Kidins220 Kif12 Kif13a Kif13b
Kif14 Kif15 Kif16b Kif17 Kif18b Kif1b Kif1c Kif20a Kif21a Kif21b Kif23 Kif24 Kif26a Kif26b Kif2a Kif2c Kif3a Kif3c Kif5b Kif5c Kif6 Kif7 Kif9 Kifap3 Kifbp
Kifc1 Kifc2 Kifc3 Kifc5b Kin Kirrel1 Kirrel2 Kirrel3 Kit Kiz Kl Klc1 Klc2 Klc3 Klc4 Klf11 Klf13 Klf14 Klf15 Klf16 Klf17 Klf3 Klf4 Klf5 Klf7
Klf9 Klhdc1 Klhdc10 Klhdc2 Klhdc3 Klhdc4 Klhdc8a Klhdc8b Klhdc9 Klhl10 Klhl11 Klhl12 Klhl13 Klhl14 Klhl15 Klhl17 Klhl18 Klhl2 Klhl20 Klhl21 Klhl22 Klhl23 Klhl24 Klhl25 Klhl28
Klhl29 Klhl31 Klhl35 Klhl36 Klhl38 Klhl4 Klhl42 Klhl7 Klhl8 Klhl9 Klk1 Klrg2 Kmt2a Kmt2b Kmt2e Kmt5a Kmt5b Kmt5c Kndc1 Knl1 Knop1 Knstrn Kntc1 Kpna1 Kpna2
Kpna3 Kpna4 Kpna6 Kpna7 Kpnb1 Kptn Krabd3 Kras Krcc1 Kremen1 Kremen2 Kri1 Krit1 Krr1 Krt19 Krt222 Krt33a Krt81 Krtcap2 Krtcap3 Ksr1 Ksr2 Kti12 Kxd1 Kyat1
Kyat3 L1cam L1td1 L2hgdh L3mbtl1 L3mbtl2 L3mbtl3 L3mbtl4 Lacc1 Lactb2 Lag3 Lage3 Lama1 Lama2 Lamb1 Lamb2 Lamc1 Lamp1 Lamtor1 Lamtor2 Lamtor3 Lamtor4 Lancl1 Lancl2 Laptm4b
Laptm5 Large1 Large2 Larp1 Larp1b Larp4 Larp4b Larp6 Larp7 Lars1 Lars2 Las1l Lasp1 Lat2 Lats1 Lats2 Layn Lbh Lbhd1 Lbr Lbx2 Lca5l Lclat1 Lcmt1 Lcmt2
Lcor Lcorl Lcp1 Ldb1 Ldha Ldhal6b Ldlrad3 Ldlrap1 Ldoc1 Lef1 Lefty1 Lefty2 Lemd2 Lemd3 Leng8 Leo1 Lepr Leprot Leprotl1 Letm1 Letm2 Letmd1 Lfng Lgals1 Lgals3
Lgals7 Lgals8 Lgals9 Lgalsl Lgmn Lgr4 Lhfpl4 Lhfpl5 Lhfpl7 Lhpp Lhx1 Lhx2 Lhx3 Lhx6 Lias Liat1 Lif Lifr Lig1 Lig3 Lig4 Lima1 Limch1 Limd1 Lime1
Limk1 Limk2 Lims1 Lims2 Lin28a Lin37 Lin52 Lin54 Lin7a Lin7b Lin7c Lin9 Lingo1 Lingo2 Lingo3 Lins1 Lipa Lipe Liph Lipt1 Lipt2 Litaf Lix1l Llgl1 Llgl2
Llph Lman1 Lman2 Lman2l Lmbr1 Lmbr1l Lmbrd1 Lmbrd2 Lmcd1 Lmf1 Lmf2 Lmln Lmna Lmnb1 Lmnb2 Lmo2 Lmo3 Lmo4 Lmo7 Lmtk2 Lmtk3 Lmx1a Lnpep Lnpk Lnx2
Lonp1 Lonp2 Lonrf2 Loxl1 Loxl4 Lpar2 Lpar3 Lpar5 Lpcat1 Lpcat2 Lpcat3 Lpcat4 Lpgat1 Lpin1 Lpin2 Lpin3 Lrat Lratd1 Lrba Lrch2 Lrch3 Lrch4 Lrfn1 Lrfn2 Lrfn4
Lrfn5 Lrguk Lrif1 Lrig1 Lrig2 Lrig3 Lrmda Lrp1 Lrp10 Lrp11 Lrp12 Lrp2bp Lrp6 Lrp8 Lrpprc Lrrc1 Lrrc10b Lrrc14 Lrrc2 Lrrc20 Lrrc24 Lrrc27 Lrrc28 Lrrc3 Lrrc34
Lrrc38 Lrrc3b Lrrc40 Lrrc41 Lrrc42 Lrrc45 Lrrc46 Lrrc47 Lrrc49 Lrrc4c Lrrc51 Lrrc56 Lrrc57 Lrrc58 Lrrc59 Lrrc61 Lrrc63 Lrrc7 Lrrc71 Lrrc73 Lrrc75a Lrrc75b Lrrc8a Lrrc8b Lrrc8d
Lrrc9 Lrrcc1 Lrrd1 Lrrfip1 Lrrfip2 Lrriq1 Lrriq3 Lrriq4 Lrrn2 Lrrn4 Lrrtm1 Lrrtm3 Lrsam1 Lrtm2 Lrwd1 Lsamp Lsg1 Lsm1 Lsm10 Lsm11 Lsm12 Lsm14a Lsm14b Lsm2 Lsm3
Lsm4 Lsm5 Lsm6 Lsm7 Lsm8 Lsr Lss Lta4h Ltbp1 Ltbp2 Ltbp4 Ltk Ltn1 LTO1 Ltv1 Luc7l Luc7l2 Luc7l3 Luzp1 Lxn Ly6e Ly6g6c Ly6g6e Ly6h Ly6k
Ly75 Ly86 Ly9 Lyar Lypd1 Lypd10 Lypd4 Lypd6 Lypd6b Lypd9 Lypla1 Lypla2 Lyplal1 Lyrm2 Lyrm4 Lyrm7 Lyrm9 Lyset Lysmd1 Lysmd2 Lysmd3 Lyst Lyzl4 Lzic Lztr1
Lzts1 Lzts2 Lzts3 M1ap M6pr Mab21l2 Mab21l3 Macir Maco1 Macrod1 Macrod2 Macroh2a1 Mad2l1 Mad2l1bp Mad2l2 Madcam1 Madd Maea Mael Maf Maf1 Mafa Maff Mafg Mafk
Mageb16 Mageb3 Maged1 Maged2 Magee1 Magee2 Mageh1 Magi1 Magi2 Magi3 Magoh Magt1 Maip1 Majin Mak Mak16 Mal Mal2 Malt1 Mamdc4 Maml1 Maml3 Mamld1 Mamstr Man1a2
Man1b1 Man1c1 Man2a1 Man2a2 Man2b1 Man2b2 Man2c1 Manba Manbal Manea Maneal Manf Mansc4 Maoa Map1a Map1b Map1lc3a Map1lc3b Map1s Map2 Map2k1 Map2k2 Map2k3 Map2k4 Map2k5
Map2k6 Map2k7 Map3k1 Map3k10 Map3k11 Map3k12 Map3k14 Map3k2 Map3k3 Map3k4 Map3k5 Map3k7 Map3k8 Map4 Map4k1 Map4k2 Map4k3 Map4k4 Map4k5 Map6 Map6d1 Map7 Map7d1 Map7d2 Map7d3
Map9 Mapda Mapk1 Mapk12 Mapk14 Mapk15 Mapk1ip1 Mapk1ip1l Mapk3 Mapk4 Mapk6 Mapk7 Mapk8 Mapk8ip1 Mapk8ip2 Mapk8ip3 Mapk9 Mapkap1 Mapkapk2 Mapkapk3 Mapkapk5 Mapkbp1 Mapre1 Mapre2 Mapre3
Mapt Marchf11 Marchf2 Marchf4 Marchf5 Marchf6 Marchf7 Marchf8 Marchf9 Marcksl1 Marf1 Mark2 Mark3 Mark4 Mars1 Mars2 Marveld2 Marveld3 Maskbp3 Masp1 Mast1 Mast2 Mast3 Mast4 Mastl
Mat2a Mat2b Matcap1 Matk Matn2 Matn3 Mau2 Mavs Max Mbd2 Mbd3 Mbd4 Mbd5 Mbd6 Mbip Mblac2 Mbnl1 Mbnl2 Mboat2 Mboat7 Mbp Mbtd1 Mbtps1 Mbtps2 Mc1r
Mc3r Mc4r Mc5r Mcam Mcat Mcc Mccc1 Mccc2 Mcee Mcf2l Mcfd2 Mcl1 Mcm10 Mcm2 Mcm3 Mcm4 Mcm6 Mcm7 Mcm8 Mcmbp Mcmdc2 Mcoln1 Mcoln3 Mcph1 Mcrip1
Mcrip2 Mctp1 Mcts2 Mcu Mcur1 Mdc1 Mdfi Mdga1 Mdga2 Mdh1b Mdh2 Mdk Mdm2 Mdm4 Mdn1 Mdp1 Me2 Mea1 Meaf6 Meak7 Mecom Mecp2 Mecr Med1 Med11
Med12 Med12l Med13 Med13l Med14 Med15 Med16 Med17 Med18 Med19 Med20 Med21 Med22 Med24 Med25 Med26 Med27 Med28 Med29 Med30 Med31 Med4 Med6 Med7 Med8
Med9 Medag Mef2a Mef2b Mef2c Mef2d Megf11 Megf6 Megf8 Megf9 Mei1 Meig1 Meiob Meioc Meiosin Meis1 Meis2 Meltf Memo1 Men1 Mepce Mertk Mesd Mest Met
Metap1 Metap1d Metap2 Metrnl Mettl13 Mettl14 Mettl15 Mettl16 Mettl17 Mettl18 Mettl2 Mettl21a Mettl22 Mettl23 Mettl24 Mettl25 Mettl25b Mettl26 Mettl27 Mettl28 Mettl3 Mettl4 Mettl5 Mettl6 Mettl8
Mettl9 Mex3a Mex3b Mex3c Mex3d Mfap1a Mfap1b Mfap3 Mfap3l Mff Mfhas1 Mfn1 Mfn2 Mfng Mfsd1 Mfsd11 Mfsd12 Mfsd2a Mfsd2b Mfsd8 Mga Mgarp Mgat1 Mgat2 Mgat3
Mgat4a Mgat4b Mgat4d Mgat4e Mgat5 Mgat5b Mgll Mgme1 Mgmt Mgp Mgrn1 Mgst1 Mgst2 Mgst3 Mia2 Mia3 Mib1 Mib2 Mical1 Mical2 Mical3 Micall1 Micall2 Micos10 Micos13
Micu1 Micu2 Mid1 Mid1ip1 Mid2 Mideas Midn Mief1 Mief2 Mien1 Mier1 Mier2 Mier3 Mif Mif4gd Miga1 Miga2 Mims2 Mindy1 Mindy2 Mindy4 Mink1 Minpp1 Mios Mipep
Mipol1 Mis12 Mis18a Mis18bp1 Misp3 Mitd1 Mitf Mix23 Mkks Mkln1 Mknk1 Mknk2 Mkrn1 Mkrn2 Mkrn3 Mks1 Mkx Mlec Mlf1 Mlf2 Mlh1 Mlh3 Mlip Mllt1 Mllt10
Mllt11 Mllt3 Mllt6 Mlx Mlxip Mlxipl Mlycd Mmaa Mmab Mmachc Mmadhc Mmd Mmd2 Mme Mmgt1 Mmgt2 Mmp11 Mmp14 Mmp15 Mmp16 Mmp17 Mmp23 Mmp25 Mmrn1 Mms19
Mms22l Mmut Mn1 Mnat1 Mnd1 Mnmip1 Mns1 Mnt Mnx1 Moap1 Mob1a Mob1b Mob2 Mob3a Mob3b Mob3c Mob4 Mocs1 Mocs2 Mocs3 Mog Mogat1 Mogs Mok Mon1a
Mon1b Mon2 Morc2a Morc2b Morc3 Morf4l1 Morf4l2 Morn1 Morn5 Mosmo Mospd1 Mospd2 Mospd3 Mov10l1 Mpc2 Mpdu1 Mpg Mphosph10 Mphosph6 Mphosph8 Mphosph9 Mpi Mpig6b Mplkip Mpnd
Mpo Mpp1 Mpp2 Mpp3 Mpp7 Mppe1 Mpped1 Mpped2 Mprip Mpv17 Mpv17l Mpv17l2 Mpz Mpzl1 Mpzl2 Mras Mre11a Mreg Mrfap1 Mrgbp Mrgpre Mri1 Mrm1 Mrm2 Mrm3
Mrnip Mroh1 Mroh6 Mroh8 Mrpl1 Mrpl10 Mrpl11 Mrpl12 Mrpl13 Mrpl14 Mrpl15 Mrpl17 Mrpl18 Mrpl19 Mrpl2 Mrpl20 Mrpl21 Mrpl22 Mrpl23 Mrpl24 Mrpl27 Mrpl28 Mrpl3 Mrpl30 Mrpl32
Mrpl33 Mrpl34 Mrpl36 Mrpl37 Mrpl38 Mrpl39 Mrpl4 Mrpl40 Mrpl41 Mrpl42 Mrpl43 Mrpl44 Mrpl45 Mrpl46 Mrpl47 Mrpl48 Mrpl49 Mrpl50 Mrpl51 Mrpl52 Mrpl53 Mrpl55 Mrpl57 Mrpl58 Mrpl9
Mrps10 Mrps11 Mrps12 Mrps14 Mrps15 Mrps16 Mrps17 Mrps18a Mrps18b Mrps18c Mrps2 Mrps21 Mrps22 Mrps23 Mrps24 Mrps25 Mrps26 Mrps27 Mrps28 Mrps30 Mrps31 Mrps33 Mrps34 Mrps35 Mrps5
Mrps6 Mrps7 Mrps9 Mrrf Mrs2 Mrtfa Mrtfb Mrto4 Ms4a13 Ms4a19 Ms4a4b Ms4a4d Ms4a7 Msantd1 Msantd2 Msantd3 Msc Msh2 Msh3 Msh4 Msh5 Msh6 Msi2 Msl1 Msl2
Msl3 Msmo1 Msn Msto1 Msx3 Mt-Cyb Mt1 Mt2 Mt3 Mta1 Mta2 Mta3 Mtarc2 Mtbp Mtch1 Mtch2 Mtcl1 Mtcl2 Mtcl3 Mtco2 Mtdh Mterf2 Mterf3 Mterf4 Mtf2
Mtfmt Mtfp1 Mtfr1 Mtfr1l Mtfr2 Mtg1 Mtg2 Mthfd1l Mthfr Mthfs Mthfsd Mthfsl Mtif2 Mtln Mtmr1 Mtmr10 Mtmr11 Mtmr12 Mtmr14 Mtmr2 Mtmr3 Mtmr4 Mtmr6 Mtmr7 Mtmr9
Mtnap1 Mtnd1 Mto1 Mtor Mtpap Mtpn Mtr Mtres1 Mtrex Mtrf1 Mtrr Mtss1 Mtss2 Mttp Mturn Mtus1 Mtus2 Mtx1 Muc1 Mul1 Mus81 Mutyh Mvb12a Mvb12b Mvd
Mvk Mxd1 Mxd3 Mxd4 Mxi1 Mxra7 Mxra8 Myadml2 Myb Mybbp1a Mybl2 Mybpc2 Myc Mycbp Mycbp2 Mycl Mycn Myd88 Mydgf Myg1 Myh10 Myh14 Myh7b Myh9 Myl12a
Myl12b Myl4 Myl6 Myl6b Mylip Mylk Mynn Myo10 Myo15a Myo15b Myo16 Myo18a Myo1b Myo1c Myo1d Myo1e Myo1h Myo5a Myo5b Myo6 Myo7a Myo9a Myo9b Myom3 Myorg
Mypop Myrip Mysm1 Myt1l Myzap Mzb1 Mzf1 Mzt1 Mzt2 N4bp1 N4bp2l1 N4bp2l2 N4bp3 Naa10 Naa12 Naa15 Naa16 Naa20 Naa25 Naa30 Naa35 Naa38 Naa40 Naa50 Naa60
Naaa Nab1 Nab2 Nabp1 Nabp2 Nacc1 Nacc2 Nadk Nadk2 Nadsyn1 Nae1 Naf1 Naga Nagk Naglu Nagpa Nags Nalcn Nalf2 Nampt Nanos1 Nanos3 Nanp Nans Nap1l1
Nap1l3 Nap1l4 Nap1l5 Napa Napb Napepld Napg Napsa Narf Nars1 Nars2 Nasp Nat10 Nat3 Nat8f1 Nat8l Nat9 Natd1 Nav1 Nav2 Naxd Naxe Nbas Nbea Nbeal1
Nbl1 Nbn Nbr1 Ncald Ncam1 Ncam2 Ncan Ncapd2 Ncapg2 Ncaph Ncaph2 Ncbp1 Ncbp2 Ncbp2as2 Ncdn Ncf1 Ncf4 Nck1 Nck2 Nckap5 Nckap5l Nckipsd Ncln Ncmap Ncoa2
Ncoa4 Ncoa5 Ncoa6 Ncoa7 Ncor2 Ncs1 Ncstn Ndc1 Ndc80 Nde1 Ndel1 Ndfip1 Ndfip2 Ndn Ndnf Ndor1 Ndrg1 Ndrg3 Ndrg4 Ndufa10 Ndufa11 Ndufa12 Ndufa13 Ndufa2 Ndufa3
Ndufa5 Ndufa6 Ndufa7 Ndufa8 Ndufa9 Ndufab1 Ndufaf1 Ndufaf2 Ndufaf3 Ndufaf4 Ndufaf5 Ndufaf6 Ndufaf7 Ndufaf8 Ndufb10 Ndufb11 Ndufb2 Ndufb3 Ndufb4 Ndufb5 Ndufb6 Ndufb8 Ndufb9 Ndufc1 Ndufc2
Ndufs1 Ndufs2 Ndufs3 Ndufs4 Ndufs5 Ndufs6 Ndufs7 Ndufs8 Ndufv1 Ndufv2 Ndufv3 Neb Nebl Necab2 Necap1 Necap2 Nectin2 Nectin4 Nedd1 Nedd4 Nedd4l Nedd9 Nefl Nefm Negr1
Neil1 Neil2 Neil3 Nek1 Nek2 Nek3 Nek4 Nek5 Nek6 Nek7 Nek8 Nek9 Nelfa Nelfb Nelfcd Nelfe Nell2 Nemf Nemp1 Nemp2 Nenf Net1 Neu1 Neu3 Neurl1a
Neurl1b Neurl2 Neurl4 Neurod1 Neurod4 Neurog1 Nexn Nf1 Nf2 Nfasc Nfat5 Nfatc2 Nfatc2ip Nfatc3 Nfe2l1 Nfe2l3 Nfia Nfib Nfix Nfkb1 Nfkb2 Nfkbia Nfkbib Nfkbid Nfkbie
Nfkbil1 Nfkbiz Nfrkb Nfs1 Nfu1 Nfx1 Nfxl1 Nfya Nfyb Nfyc Ngdn Ngly1 Ngrn Nherf1 Nherf2 Nhlrc1 Nhlrc2 Nhp2 Nhs Nhsl1 Nhsl2 Niban2 Niban3 Nicn1 Nicol1
Nid1 Nid2 Nif3l1 Nifk Nin Ninj1 Ninl Nip7 Nipal3 Nipbl Nipsnap1 Nipsnap3a Nipsnap3b Nisch Nit1 Nit2 Nkain1 Nkain2 Nkapl Nkd2 Nkiras1 Nkiras2 Nkpd1 Nkrf Nktr
Nkx1-1 Nkx2-2 Nkx3-1 Nkx6-1 Nkx6-2 Nle1 Nlgn1 Nlgn2 Nlk Nln Nlrp3 Nmbr Nmd3 Nme1 Nme2 Nme3 Nme5 Nme6 Nme7 Nmi Nmnat1 Nmnat2 Nmnat3 Nmrk1 Nmt1
Nmt2 Nnat Noa1 Noazfp Nob1 Noc2l Noc3l Noc4l Noct Nod1 Nod2 Nol10 Nol11 Nol12 Nol4 Nol4l Nol6 Nol7 Nol8 Nol9 Nolc1 Nom1 Nomo1 Nono Nop10
Nop14 Nop16 Nop2 Nop53 Nop56 Nop58 Nop9 Nopchap1 Nos1 Nos1ap Nos3 Nosip Notch1 Notch3 Notch4 Noto Notum Nova2 Nox4 Noxo1 Npas2 Npat Npc1 Npc2 Npcd
Npdc1 Npepl1 Npepps Npffr2 Nphp3 Nphp4 Nphs1 Npl Nploc4 Npm1 Npm3 Npnt Nppc Npr1 Npr2 Nprl2 Nprl3 Nptn Nptx1 Nptx2 Nqo1 Nr0b1 Nr1d1 Nr1h2 Nr1h3
Nr1i2 Nr2c1 Nr2c2 Nr2c2ap Nr2e1 Nr2e3 Nr2f1 Nr2f2 Nr2f6 Nr3c1 Nr3c2 Nr4a1 Nr4a2 Nr4a3 Nr5a2 Nr6a1 Nradd Nrap Nrarp Nrbf2 Nrbp1 Nrbp2 Nrdc Nrde2 Nrep
Nrf1 Nrg1 Nrg2 Nrg3 Nrg4 Nrip3 Nrm Nrn1 Nrn1l Nrp2 Nrros Nrsn1 Nrsn2 Nrtn Nrxn1 Nrxn2 Nrxn3 Nsa2 Nsd2 Nsd3 Nsdhl Nsf Nsfl1c Nsg1 Nsg2
Nsl1 Nsmaf Nsmce1 Nsmce2 Nsmce3 Nsmce4a Nsmf Nsrp1 Nsun2 Nsun3 Nsun4 Nsun5 Nsun6 Nsun7 Nt5c Nt5c1a Nt5c2 Nt5c3 Nt5c3b Nt5dc1 Nt5dc3 Nt5el Nt5m Ntan1 Ntaq1
Nthl1 Ntmt1 Ntn3 Ntng1 Ntng2 Ntpcr Ntrk2 Ntrk3 Ntsr1 Nuak1 Nuak2 Nub1 Nubp1 Nubp2 Nubpl Nucb1 Nucb2 Nucks1 Nucleolin Nudc Nudcd1 Nudcd2 Nudcd3 Nudt1 Nudt13
Nudt14 Nudt16 Nudt16l1 Nudt17 Nudt18 Nudt19 Nudt2 Nudt21 Nudt22 Nudt3 Nudt4 Nudt5 Nudt6 Nudt7 Nudt8 Nudt9 Nuf2 Nufip1 Nufip2 Numa1 Numb Numbl Nup107 Nup133 Nup153
Nup188 Nup205 Nup210 Nup214 Nup35 Nup37 Nup42 Nup43 Nup50 Nup54 Nup58 Nup85 Nup88 Nup93 Nupr1 Nus1 Nusap1 Nutf2 Nvl Nwd2 Nxf1 Nxn Nxnl2 Nxpe3 Nxph2
Nxph3 Nxph4 Nxt1 Nxt2 Oaf Oard1 Oas1b Oas1c Oat Oaz1 Oaz2 Obi1 Obsl1 Ocel1 Ociad1 Ociad2 Ocln Ocstamp Odad1 Odad3 Odad4 Odc1 Odf2l Odr4 Ofd1
Oga Ogdh Ogdhl Ogfod1 Ogfod2 Ogfr Ogfrl1 Ogg1 Ogt Oip5 Ola1 Olfm1 Olfml2a Olig1 Oma1 Onecut1 Onecut2 Opa1 Opa3 Opcml Oplah Opn1sw Opn3 Oprl1 Oprm1
Optc Optn Or4d2 Orai1 Orai3 Orc2 Orc3 Orc4 Orc5 Ormdl1 Ormdl2 Ormdl3 Os9 Osbp2 Osbpl10 Osbpl11 Osbpl2 Osbpl5 Osbpl7 Osbpl8 Osbpl9 Oscp1 Oser1 Osgep Osgepl1
Osgin1 Osgin2 Osr1 Osr2 Ost4 Ostc Ostf1 Ostm1 Otop1 Otp Otub1 Otub2 Otud1 Otud3 Otud4 Otud5 Otud6b Otud7a Otulin Otulinl Otx1 Ovca2 Ovol1 Ovol2 Oxa1l
Oxld1 Oxnad1 Oxr1 Oxsm Oxsr1 Oxtr P2rx3 P2rx4 P2ry2 P2ry6 P3h1 P3h4 P4ha1 P4ha2 P4hb P4htm Pa2g4 Pabir1 Pabir2 Pabpc1 Pabpc1l Pabpc2 Pabpc4 Pabpc4l Pabpn1
Pacc1 Pacrg Pacrgl Pacs1 Pacs2 Pacsin1 Pacsin2 Pacsin3 Padi2 Padi4 Paf1 Pafah1b1 Pafah1b2 Pafah1b3 Pafah2 Pag1 Pagr1a Pagr1b Paics Paip1 Paip2 Paip2b Pak1 Pak1ip1 Pak2
Pak3 Pak4 Pak5 Pak6 Pakap Palb2 Palld Palm Palm3 Palmd Pals1 Pals2 Pam16 Pan2 Pan3 Pank1 Pank2 Pank3 Pank4 Panx1 Panx2 Paox Papola Papss1 Paqr3
Paqr4 Paqr6 Paqr9 Pard3 Pard6a Pard6b Parg Park7 Parl Parm1 Parn Parp11 Parp2 Parp3 Parp4 Parp6 Parp8 Parpbp Pars2 Parvg Pask Pate2 Patl1 Patl2 Patz1
Pawr Pax1 Pax2 Pax5 Pax6 Pax7 Pax8 Pax9 Paxbp1 Paxip1 Paxx Pbdc1 Pbld1 Pbld2 Pbrm1 Pbx1 Pbx3 Pbx4 Pcbd1 Pcbd2 Pcbp1 Pcbp2 Pcbp3 Pcbp4 Pcca
Pccb Pcdh1 Pcdh10 Pcdh11x Pcdh15 Pcdh17 Pcdh18 Pcdh19 Pcdh8 Pcdh9 Pcdha1 Pcdha11 Pcdha4b Pcdha5 Pcdhb1 Pcdhb18 Pcdhgb4 Pcdhgb5 Pcdhgb6 Pcdhgb7 Pcdhgc3 Pcdhgc4 Pced1a Pcf11 Pcgf1
Pcgf2 Pcgf3 Pcgf5 Pcgf6 Pcid2 Pcif1 Pclaf Pclo Pcm1 Pcmt1 Pcmtd1 Pcmtd2 Pcna Pcnp Pcnx1 Pcnx3 Pcnx4 Pcolce Pcolce2 Pcp4 Pcp4l1 Pcsk1n Pcsk4 Pcsk5 Pcsk6
Pcsk7 Pctp Pcx Pcyox1 Pcyox1l Pcyt1a Pcyt2 Pdap1 Pdcd10 Pdcd11 Pdcd2 Pdcd2l Pdcd4 Pdcd5 Pdcd6ip Pdcd7 Pdcl Pdcl2 Pdcl3 Pde10a Pde11a Pde12 Pde1b Pde1c Pde3a
Pde4a Pde4c Pde4d Pde4dip Pde5a Pde6d Pde7a Pde7b Pde8a Pde8b Pdf Pdgfa Pdgfra Pdgfrb Pdha1 Pdhb Pdhx Pdia3 Pdia4 Pdia5 Pdia6 Pdik1l Pdk1 Pdk2 Pdk3
Pdlim4 Pdlim5 Pdlim7 Pdp1 Pdp2 Pdpk1 Pdpr Pdrg1 Pds5a Pds5b Pdss1 Pdss2 Pdxdc1 Pdxk Pdxp Pdzd11 Pdzd2 Pdzd4 Pdzd7 Pdzd8 Pdzk1 Pdzrn3 Pdzrn4 Peak1 Pear1
Pebp1 Pecam1 Peds1 Pef1 Peli1 Pelo Pelp1 Pemt Penk Pepd Per1 Per2 Per3 Perp Pet117 Pex1 Pex10 Pex11b Pex11g Pex12 Pex13 Pex14 Pex16 Pex19 Pex26
Pex3 Pex5 Pex6 Pfas Pfdn1 Pfdn2 Pfdn4 Pfdn5 Pfdn6 Pfkfb1 Pfkfb2 Pfkfb3 Pfkfb4 Pfkl Pfkm Pfkp Pfn1 Pfn2 Pfn4 Pgam1 Pgam5 Pgap1 Pgap2 Pgap4 Pgbd5
Pgd Pgf Pgk1 Pgls Pgm2 Pgm2l1 Pgm3 Pgp Pgpep1 Pgpep1l Pgr15l Pgrmc1 Pgrmc2 Pgs1 Phactr3 Phactr4 Phax Phb1 Phb2 Phc2 Phc3 Pheta1 Pheta2 Phf1 Phf12
Phf13 Phf14 Phf19 Phf20 Phf20l1 Phf21a Phf21b Phf23 Phf24 Phf3 Phf5a Phf6 Phf7 Phf8 Phgdh Phip Phka1 Phkb Phkg1 Phkg2 Phlda1 Phlda3 Phldb1 Phldb3 Phlpp1
Phlpp2 Phospho1 Phospho2 Phox2a Phpt1 Phrf1 Phtf1 Phtf2 Phyh Phyhip Phyhipl Phykpl Pi4k2a Pi4k2b Pi4ka Pi4kb Pias1 Pias2 Pias3 Pias4 Picalm Pid1 Pidd1 Pierce2 Piezo2
Pif1 Piga Pigb Pigc Pigf Pigg Pigh Pigk Pigl Pigm Pign Pigp Pigq Pigs Pigt Pigu Pigv Pigx Pigyl Pigz Pih1d1 Pih1d2 Pik3c2a Pik3c2g Pik3c3
Pik3ca Pik3cb Pik3cd Pik3ip1 Pik3r1 Pik3r2 Pik3r3 Pik3r5 Pik3r6 Pim2 Pim3 Pimreg Pin1 Pin4 Pink1 Pinx1 Pip4k2a Pip4k2b Pip4k2c Pip4p1 Pip5k1a Pip5k1b Pip5k1c Pip5kl1 Pir
Pirt Pisd Pithd1 Pitpna Pitpnb Pitpnc1 Pitpnm2 Pitpnm3 Pitrm1 Pitx1 Pitx2 Pitx3 Piwil4 Pja1 Pja2 Pjvk Pkd1 Pkd1l2 Pkd2l2 Pkdcc Pkib Pkig Pklr Pkmyt1 Pkn1
Pkn2 Pkn3 Pknox1 Pknox2 Pkp2 Pkp4 Pla2g12a Pla2g12b Pla2g15 Pla2g2e Pla2g4e Pla2g4f Pla2g6 Pla2g7 Plaa Plaat3 Plaat5 Plag1 Plagl1 Plagl2 Plat Plau Plbd1 Plcb1 Plcb4
Plcd1 Plcd3 Plcg1 Plcg2 Plch2 Plcl1 Pld1 Pld2 Pld3 Pld5 Pld6 Plec Plekha1 Plekha2 Plekha3 Plekha4 Plekha6 Plekha7 Plekha8 Plekhb1 Plekhb2 Plekhd1 Plekhf1 Plekhf2 Plekhg1
Plekhg2 Plekhg3 Plekhg5 Plekhh1 Plekhh3 Plekhj1 Plekhm1 Plekhm2 Plekhm3 Plekho1 Plekho2 Plgrkt Plin2 Plin3 Plk1 Plk2 Plk4 Plk5 Pllp Plod1 Plod2 Plod3 Plpbp Plpp1 Plpp2
Plpp3 Plpp4 Plpp6 Plpp7 Plppr1 Plppr2 Plppr3 Plppr5 Plrg1 Pls1 Pls3 Plscr1 Plscr3 Pltp Plvap Plxdc1 Plxna1 Plxna2 Plxna3 Plxnb1 Plxnc1 Pmaip1 Pmepa1 Pmis2 Pmm1
Pmm2 Pmp22 Pmpca Pmpcb Pms1 Pms2 Pmvk Pnisr Pnkd Pnkp Pnma2 Pnma3 Pnma8a Pnma8b Pnmt Pnn Pno1 Pnpla1 Pnpla2 Pnpla3 Pnpla6 Pnpla7 Pnpla8 Pnpo Pnpt1
Pnrc1 Pnrc2 Poc1a Poc1b Poc5 Podn Podnl1 Podxl Pofut1 Pofut2 Pofut4 Pogk Poglut1 Poglut2 Pogz Pola1 Pola2 Polb Pold1 Pold2 Pold3 Poldip2 Poldip3 Pole2 Pole4
Polg Polg2 Polh Poli Polk Poll Polm Poln Polq Polr1a Polr1b Polr1c Polr1d Polr1e Polr1f Polr1g Polr1h Polr1has Polr2a Polr2b Polr2c Polr2d Polr2e Polr2f Polr2g
Polr2h Polr2i Polr2j Polr2l Polr2m Polr3a Polr3b Polr3c Polr3d Polr3e Polr3g Polr3gl Polr3h Polr3k Polrmt Pom121 Pom121l2 Pomgnt1 Pomgnt2 Pomk Pomp Pomt1 Pomt2 Pon1 Pon2
Pon3 Pop1 Pop4 Pop5 Pop7 Popdc1 Popdc2 Por Porcn Pot1a Pot1b Potefam1 Pou2af3 Pou2f1 Pou2f2 Pou3f3 Pou4f1 Pou4f2 Ppa1 Ppa2 Ppan Ppara Ppard Ppargc1b Ppat
Ppcdc Ppcs Ppdpf Ppef2 Ppfia1 Ppfia3 Pphln1 Ppia Ppib Ppic Ppid Ppie Ppig Ppih Ppil1 Ppil2 Ppil3 Ppil4 Ppip5k1 Ppip5k2 Ppl Ppm1a Ppm1b Ppm1d Ppm1e
Ppm1f Ppm1g Ppm1h Ppm1j Ppm1k Ppme1 Ppox Ppp1ca Ppp1cb Ppp1cc Ppp1r10 Ppp1r11 Ppp1r12a Ppp1r12b Ppp1r12c Ppp1r13b Ppp1r13l Ppp1r14a Ppp1r14b Ppp1r15a Ppp1r15b Ppp1r16b Ppp1r21 Ppp1r26 Ppp1r35
Ppp1r36dn Ppp1r37 Ppp1r3b Ppp1r3d Ppp1r3e Ppp1r3f Ppp1r7 Ppp1r8 Ppp1r9a Ppp1r9b Ppp2ca Ppp2cb Ppp2r1b Ppp2r2b Ppp2r2d Ppp2r3c Ppp2r3d Ppp2r5a Ppp2r5b Ppp2r5d Ppp2r5e Ppp3ca Ppp3cb Ppp3cc Ppp3r1
Ppp4c Ppp4r1 Ppp4r2 Ppp4r3a Ppp4r3b Ppp4r4 Ppp5c Ppp6c Ppp6r1 Ppp6r3 Pprc1 Ppt1 Pptc7 Ppwd1 Pqbp1 Pradc1 Praf2 Prag1 Pramel1 Prc1 Prcc Prcp Prdm1 Prdm10 Prdm11
Prdm12 Prdm15 Prdm16 Prdm4 Prdm5 Prdm6 Prdm9 Prdx1 Prdx2 Prdx4 Prdx5 Prdx6 Preb Prelid1 Prelid3a Prelid3b Prep Prepl Prex1 Prickle1 Prickle3 Prickle4 Prim1 Prim2 Prima1
Primpol Prkaa1 Prkaa2 Prkab2 Prkaca Prkag1 Prkag2 Prkar1a Prkar1b Prkar2a Prkar2b Prkca Prkcb Prkce Prkci Prkcsh Prkcz Prkd3 Prkdc Prkg1 Prkg2 Prkn Prkra Prkrip1 Prkx
Prlhr Prm2 Prmt2 Prmt3 Prmt5 Prmt6 Prmt7 Prmt9 Prnd Prob1 Procr Prodh Prok2 Prorp Prorsd1 Proser2 Proser3 Prox2 Prpf18 Prpf19 Prpf3 Prpf31 Prpf38b Prpf39 Prpf4
Prpf40a Prpf40b Prpf4b Prpf6 Prpf8 Prps1 Prps1l3 Prps2 Prpsap1 Prpsap2 Prr11 Prr12 Prr13 Prr14 Prr14l Prr15 Prr15l Prr16 Prr19 Prr23a1 Prr23a2 Prr23a3 Prr3 Prr33 Prr36
Prr5l Prr7 Prrc1 Prrc2a Prrc2c Prrg1 Prrg2 Prrg4 Prrt3 Prrt4 Prss16 Prss23 Prss32 Prss36 Prss42 Prss50 Prss57 Prtg Prtn3 Prune2 Prxl2a Prxl2b Prxl2c Psap Psat1
Psd Psd3 Psd4 Psen1 Psen2 Psenen Psip1 Pskh1 Psma1 Psma2 Psma3 Psma4 Psma6 Psma7 Psma8 Psmb1 Psmb2 Psmb3 Psmb4 Psmb5 Psmb6 Psmb7 Psmb8 Psmb9 Psmc2
Psmc3 Psmc4 Psmc5 Psmc6 Psmd1 Psmd10 Psmd11 Psmd12 Psmd13 Psmd14 Psmd2 Psmd3 Psmd4 Psmd5 Psmd6 Psmd7 Psmd8 Psmd9 Psme1 Psme2 Psme3 Psme3ip1 Psme4 Psmf1 Psmg1
Psmg2 Psmg4 Pspc1 Psph Psrc1 Pstk Pstpip1 Ptbp1 Ptbp3 Ptcd1 Ptcd2 Ptcd3 Ptch1 Ptch2 Ptchd1 Ptchd1as Ptdss1 Ptdss2 Pten Pter Ptf1a Ptgdr Ptges Ptges2 Ptges3
Ptges3l Ptgfrn Ptgr2 Ptgr3 Ptgs2 Pth1r Ptk2 Ptk2b Ptma Ptms Ptov1 Ptp4a1 Ptp4a2 Ptp4a3 Ptpa Ptpdc1 Ptpn1 Ptpn11 Ptpn12 Ptpn13 Ptpn14 Ptpn18 Ptpn2 Ptpn20 Ptpn21
Ptpn23 Ptpn3 Ptpn4 Ptpn6 Ptpn7 Ptpra Ptprd Ptprg Ptprk Ptprm Ptprn Ptprn2 Ptprr Ptprs Ptprt Ptprz1 Ptrh1 Pts Pttg1 Pttg1ip Ptx3 Ptx4 Pudp Puf60 Pum1
